microRNA set: cation binding
Species: Homo sapiens
Database: miEAA, miRPathDB GO Molecular function mature

microRNAs (59):
- hsa-miR-518d-3p
- hsa-miR-181d-5p
- hsa-miR-140-5p
- hsa-miR-518a-3p
- hsa-miR-296-3p
- hsa-miR-518c-3p
- hsa-miR-18a-5p
- hsa-miR-181b-5p
- hsa-miR-5590-5p
- hsa-miR-3925-3p
- hsa-miR-4712-5p
- hsa-miR-200a-5p
- hsa-miR-23b-3p
- hsa-miR-101-3p
- hsa-miR-6754-3p
- hsa-miR-199a-5p
- hsa-miR-17-5p
- hsa-miR-93-5p
- hsa-miR-203a-3p
- hsa-miR-4776-3p
- hsa-miR-6837-3p
- hsa-miR-9-5p
- hsa-miR-218-2-3p
- hsa-miR-143-3p
- hsa-miR-6833-3p
- hsa-miR-556-5p
- hsa-miR-1825
- hsa-miR-106b-3p
- hsa-miR-376a-3p
- hsa-miR-181a-5p
- hsa-miR-4768-5p
- hsa-miR-4262
- hsa-miR-6809-3p
- hsa-miR-4509
- hsa-miR-130b-3p
- hsa-miR-4683
- hsa-miR-199b-5p
- hsa-miR-223-5p
- hsa-miR-29a-3p
- hsa-miR-181c-5p
- hsa-miR-300
- hsa-miR-221-3p
- hsa-miR-135a-5p
- hsa-miR-3191-5p
- hsa-miR-770-5p
- hsa-miR-518f-3p
- hsa-miR-29b-3p
- hsa-miR-106b-5p
- hsa-miR-125a-5p
- hsa-miR-23c
- hsa-miR-4713-5p
- hsa-miR-30d-5p
- hsa-miR-518b
- hsa-miR-106a-5p
- hsa-miR-4666a-3p
- hsa-miR-412-3p
- hsa-miR-130a-5p
- hsa-miR-30b-5p
- hsa-miR-218-5p
